Organism: Homo sapiens
Source: Harmonizome dataset GO Biological Process Annotations 2015
Set type: biological process

Genes (156):
CORO1A, PDLIM3, NCK1, DBN1, PROX1, RAC1, CFL1, ARPC1B, DIAPH2, LMOD3, ALDOA, CCL11, ACTC1, VIL1, FSCN3, TTC17, RHOF, SCIN, EMP2, ACTR3, ADD2, CDC42, FMN2, PRKCI, MYO1B,
ACTR3B, WASHC1, ABI2, SRF, ANG, TRIM27, ARAP1, GAS7, MICAL3, DSTN, NEDD9, ACTN1, NEBL, CATIP, FSCN1, EVL, CAV3, EZR, MYLK, VASP, PAWR, GHRL, GHSR, TMOD2, LIMA1,
ITGB5, ACTA1, WASL, PDXP, ADD1, ARPC5, AIF1, DPYSL3, KPTN, KCTD13, SPIRE1, TMOD4, PTK2B, FLNA, SHROOM1, RHOD, ACTR2, ARPC2, ABL2, ABI1, LCP1, FHOD3, TNFAIP1, SORBS3, WHAMM,
BAIAP2, BCAR1, PPP1R9B, ENAH, ITGB1, ARHGAP6, MSRB2, PLA2G1B, CDC42EP2, ARRB1, PREX1, ARPC5L, TMSB4Y, CTTN, TMSB4X, EPS8, MTSS1, TMSB10, ESPN, WASF1, LMOD2, MICALL2, TRPV4, CTNNA1, JMY,
PACSIN1, ERMN, RAC2, PPP1R9A, WIPF1, MICAL2, ACTR3C, TTN, JAK2, LMOD1, MSRB1, AQP2, COBL, PHACTR1, CLRN1, SPIRE2, DMTN, CARMIL1, ARPC1A, FSCN2, USH1C, PPARGC1B, BCL2, CFL2, CUL3,
INPPL1, TMOD1, NCK2, PDCD10, FAT1, RND1, TCAP, SHROOM2, FMN1, CORO1B, BIN3, HSP90B1, DIAPH1, TMOD3, ARHGEF2, SPTA1, SORBS2, SRC, IQGAP2, ZYX, SORBS1, SHROOM4, GSN, DLG1, MAD2L2,
WASF3, ARPC3, ABL1, MICAL1, ACTN4, WAS

Set: actin filament organization
A process that is carried out at the cellular level which results in the assembly, arrangement of constituent parts, or disassembly of cytoskeletal structures comprising actin filaments. Includes processes that control the spatial distribution of actin filaments, such as organizing filaments into meshworks, bundles, or other structures, as by cross-linking. (Gene Ontology, GO_0007015)
Link: http://amigo.geneontology.org/amigo/term/GO:0007015
